ZNF573 (zinc finger protein 573)
Homo sapiens, ChEA3 tissue library, all tissues

Content: genes co-expressed with the factor in samples of this tissue

Co-expressed genes (300):
RP11-231N9.1, CCDC90B, UBA6, HSPA8P19, BNIP3P39, NDUFB4P1, RP11-231E6.3, SRP9, GSTA4, RP11-586D19.1, CLHC1, ZNF566, GEMIN2, ZNF665, RNF2P1, WSB1, BNIP3P26, MFSD6L, RP11-551L14.4, UNC79, TTC3, RNF170, SCOC, RP11-1277A3.2, NKX2-2,
CD200, DMRTC1B, TMEM17, CXADR, IFT38, C18orf32, STMN1, NXPH1, PLCH1, BEX1, ZNF33B, RLN1, GNG4, HMGB1P39, FAM161A, MORN4, DPY19L2, AMN1, SPC25, SCG5, ADGRV1, PCDHA4, NBDY, ZBTB8B, DYNC2LI1,
IL17RD, ZNF713, ZNG1B, AL356289.1, EIF1B, TAS2R13, PTGR2, RP11-124L9.1, RP11-111M22.2, NYAP2, ZC2HC1A, ISL1, PDE6A, COPS8, CEACAM22P, ENO1P2, AP006285.1, AP006285.2, C1orf174, SCG3, SUGT1, FTLP1, TRMT112P3, SRP14, UBE2V2,
ZNF568, BET1, PTBP2, RP5-875O13.7, TMEM213, SSBP2, CADM1, CCDC30, LLNLF-187D8.1, LETM2, MAGI2, SMIM8, UBE3A, FAP, KLHL28, CFAP92, ZNF793, HTR1DP1, CXXC4, DDX25, RAB2B, HFM1, FZD3, CEP41, YWHAQP5,
GDAP1, ZNF626, DNAJC24, LINC02210, C1orf167, SMN2, IZUMO2, TUSC3, KRABD4, EYS, MRPL42, GET1, PDS5B, SLC19A4P, TCF23, SLC16A12, RP1-76C18.1, FAUP2, ZNF382, CYB5R5, AL365202.1, GNG2, CTD-2643K12.1, ZNF99, NOL4L,
C2orf92, MAP3K15, NOVA1, CNTN4, OPRD1, MBD5, TULP4, RP11-33B1.1, RP11-74M13.4, F2RL3, ATRX, MTMR7, DZANK1, RP11-307A17.2, CTC-281F24.3, DNAJC12, SLC30A8, DCX, RP11-455G16.1, BTF3L4, ZNF674, EFCAB12, FIGN, DOCK8-AS1, PAAF1,
SKP1, CEP15, NAPG, CTD-3006G17.2, PTGES3L, CNEP1R1, LYRM2, CATSPERG, IFT81, KLHDC1, PCDHB2, POU5F2, ARL1, COX6B2, CLLU1, SRARP, ZNF891, FAM47E, ADAM1B, ZNF835, ZFP1, AC010287.1, RPAIN, DUSP19, TRAPPC2,
USHBP1, CTD-2554C21.2, TTLL1, ZNF738, AC008565.1, AMZ2P1, USP30, RP11-153M7.3, AP003068.18, SH2D6, CHD9, GCG, FBXL2, C2CD4A, CALM2, TNKS, PSPHP1, LRIG2, TMSB15A, RIC3, AC006116.14, SLC29A4, PPP1R21, SGCE, CTD-2206N4.4,
ARL17B, SGSM1, RO60, HMGB1P41, NCMAP, MAPDA, MLLT11, ZNF518B, C2orf81, ZNF714, XKR9, MORF4L1, ZNF570, NREP, RP5-1000K24.2, EML5, CHGB, FAXC, JAKMIP2, ASB18, MKRN3, BSCL2, ZDHHC8BP, RP3-415N12.1, BEX2,
NDUFB6, ZNF461, PIAS2, OTUD6A, FBXO48, PDZD7, ZFP14, GRM7, RUNX1T1, RP11-566K19.12, ZKSCAN3, RP11-646I6.3, SUCLA2, GOLT1A, RNFT2, TUBA1A, ZNF442, HCAR1, LIN7C, PABPC1P11, PLA2G4C, ANAPC15, ATP6V1D, RP11-157L3.11, THAP5,
ACTR10, TMEM210, RSPRY1, SCGN, MYCBPAP, SDHAF4, PPP1R9A, PAK3, PNMA2, MRLN, TMEM14A, MCF2L2, AC019070.1, ZNF431, SUMO2, ZNF677, TCEA1P4, ZNF876P, MAPK10, TRMT10B, C12orf76, ZNF843, ST8SIA2, DPYSL2, BEX3,
ZNF2, MARCHF6, MAGIX, FBXO21, HTN1, PMS1, SEC22C, RPGRIP1L, CEP126, PCDHA9, BBIP1, TMEM67, AP4S1, ATAD1, FAM76A, NIP7P3, CCDC158, PTGES3P2, PLEKHA1, ICA1L, NUP42, ZNF253, ZNF462, DAAM1, ABHD18
